Organism: Rattus norvegicus
Source: Alliance of Genome Resources disease annotations
Evidence codes: IEA electronic annotation

Associated genes (1):
- Pet117 (PET117 cytochrome c oxidase chaperone): implicated via orthology, IEA based on PET117 (Hsa)

Disease: mitochondrial complex IV deficiency nuclear type 19
A COX deficiency, benign infantile mitochondrial myopathy that has material basis in homozygous mutation in the PET117 gene on chromosome 20p11.23.
Identifier: DOID:0070504
Synonyms: MC4DN19
Parent terms: is a autosomal recessive disease; is a COX deficiency, benign infantile mitochondrial myopathy
